hemangioblastoma
Homo sapiens, DISEASES (Jensen lab), knowledge channel; confidence from 1 to 5

A benign tumor of the nervous system that may occur sporadically or in association with VON HIPPEL-LINDAU DISEASE. It accounts for approximately 2% of intracranial tumors, arising most frequently in the cerebellar hemispheres and vermis. Histologically, the tumors are composed of multiple capillary and sinusoidal channels lined with endothelial cells and clusters of lipid-laden pseudoxanthoma cells. Usually solitary, these tumors can be multiple and may also occur in the brain stem, spinal cord, retina, and supratentorial compartment. Cerebellar hemangioblastomas usually present in the third decade with INTRACRANIAL HYPERTENSION, and ataxia. (From DeVita et al., Cancer: Principles and Practice of Oncology, 5th ed, pp2071-2)

Identifier: DOID:5241
Synonyms: capillary hemangioblastoma; hemangioblastomas; Multiple Hemangioblastoma; multiple hemangioblastomas
Parent terms: is a hemangioma; is a capillary hemangioma
Child terms with annotated genes: von Hippel-Lindau disease (1)

Genes annotated directly (1):
- VHL (von Hippel-Lindau tumor suppressor): confidence 5, MedlinePlus
